Organism: Homo sapiens
Source: DGIdb

Targets (6):
- BAZ2B (bromodomain adjacent to zinc finger domain 2B): DTC
- GLP1R (glucagon like peptide 1 receptor): DTC
- POLB (DNA polymerase beta): DTC
- ADAMTSL4-AS1 (ADAMTSL4 antisense RNA 1): DTC
- MAPT (microtubule associated protein tau): DTC
- SMAD3 (SMAD family member 3): DTC

Compound: NSC-367089
